GO term: glycosphingolipid biosynthetic process
Species: Saccharomyces cerevisiae S288C
Database: Gene Ontology annotations
Description: The chemical reactions and pathways resulting in the formation of a glycosphingolipid, a compound composed of a ceramide backbone covalently linked to at least one carbohydrate moiety.
Identifier: GO:0006688
Synonyms: glycosphingolipid anabolism; glycosphingolipid biosynthesis; glycosphingolipid formation; glycosphingolipid synthesis; glycosylceramide biosynthetic process
Parent terms: is a glycosphingolipid metabolic process; is a glycolipid biosynthetic process; is a sphingolipid biosynthetic process
Child terms with annotated genes: mannosyl-inositol phosphorylceramide biosynthetic process (2)
Aspect: biological process
Evidence codes: IEA electronic annotation; IMP mutant phenotype

Genes annotated directly (3):
- CSG2 (mannosylinositol phosphorylceramide synthase regulatory subunit): involved in, IMP PMID:8063782
- CSH1 (mannosylinositol phosphorylceramide synthase catalytic subunit CSH1): involved in, IMP PMID:12954640; IEA
- SUR1 (mannosylinositol phosphorylceramide synthase catalytic subunit SUR1): involved in, IMP PMID:9323360; IEA
